# Pdk1

Organism: Mus musculus
Source: miEAA, miRTarBase mature

microRNAs (14):
mmu-miR-1198-5p mmu-miR-124-3p mmu-miR-129-1-3p mmu-miR-129-2-3p mmu-miR-1896 mmu-miR-28a-5p mmu-miR-3064-5p mmu-miR-3085-3p mmu-miR-3099-3p mmu-miR-3110-5p mmu-miR-375-3p mmu-miR-5125 mmu-miR-681 mmu-miR-874-3p
